CRYPTOZOOSPERMIA
Homo sapiens, Rat Genome Database disease ontology annotations

A type of low sperm count where ejaculated semen contains less than 100,000 spermatozoa per ml. With cryptozoospermia, the sperm count may fluctuate and a zero sperm count in the ejaculate may be initially measured. If sperm are observed in a second semen sample following centrifugation, the diagnosis of cryptozoospermia can be made and azoospermia can be ruled out.

Identifier: DOID:9003436
Synonyms: Cryptospermia
Parent terms: is a oligospermia
Evidence codes: IAGP association of genotype and phenotype

Genes annotated directly (5):
- TEX15 (testis expressed 15, meiosis and synapsis associated): IAGP from ClinVar PMID:25741868
- DMC1 (DNA meiotic recombinase 1): IAGP from ClinVar
- TRIM71 (tripartite motif containing 71): IAGP from ClinVar PMID:25741868
- AR (androgen receptor): IAGP from ClinVar PMID:28492532
- SOS1 (SOS Ras/Rac guanine nucleotide exchange factor 1): IAGP from ClinVar PMID:25741868
